Curated gene-disease associations, Comparative Toxicogenomics Database
Organism: Homo sapiens
Each line gives the genes, then the name.

EDAR (OMIM 129490); EDARADD (OMIM 129490) -> Ectodermal Dysplasia 3, Anhidrotic
NFKBIA (OMIM 612132) -> Ectodermal Dysplasia, Anhidrotic, With T-Cell Immunodeficiency, Autosomal Dominant
EDAR (OMIM 224900); EDARADD (OMIM 224900, 614941) -> Ectodermal Dysplasia, Hypohidrotic, Autosomal Recessive
PKP1 (OMIM 604536) -> Ectodermal Dysplasia-Skin Fragility Syndrome
CDH3 (OMIM 225280) -> Ectodermal dysplasia, ectrodactyly, and macular dystrophy
IKBKG (OMIM 300291) -> Ectodermal dysplasia, hypohidrotic, with immune deficiency
FBN1 (PMID 22772368) -> Ectopia Lentis
ADAMTSL4 (OMIM 225200) -> Ectopia Lentis with Ectopia of Pupil
ASPH (OMIM 601552) -> Ectopia Lentis, Spontaneous Filtering Blebs, and Craniofacial Dysmorphism
DLX5 (OMIM 183600) -> Ectrodactyly
TP63 (PMID 12161593) -> Ectrodactyly, Ectodermal Dysplasia, and Cleft Lip-Palate Syndrome 3
TP63 (PMID 11462173) -> Ectrodactyly-cleft lip-palate syndrome
TNFRSF8 (PMID 12235215); TNFSF8 (PMID 12235215) -> Ectromelia, Infectious
CD14 (PMID 19759553); FLG (PMID 17417636); IL4RA (PMID 19759553) -> Eczema
AQP1 (PMID 22865611); IFT122 (PMID 20493458); UBIAD1 (PMID 23533172) -> Edema, Cardiac
COL3A1 (OMIM 130050); SAGG (PMID 16424879); SLC39A13 (PMID 18985159) -> Ehlers-Danlos Syndrome
COL1A1 (OMIM 130060) -> Ehlers-Danlos Syndrome, Type VII, Autosomal Dominant
ADAMTS2 (OMIM 225410) -> Ehlers-Danlos Syndrome, Type VII, Autosomal Recessive
C1R (OMIM 130080) -> Ehlers-Danlos Syndrome, Type VIII
CHST14 (PMID 20004762, 20842734) -> Ehlers-Danlos Syndrome, musculocontractural type 1
TNXB (OMIM 606408) -> Ehlers-Danlos syndrome caused by tenascin-X deficiency
COL5A1 (PMID 20635400, 8752669, 9042913) -> Ehlers-Danlos syndrome type 1
COL5A1 (PMID 8752669, 9042913) -> Ehlers-Danlos syndrome type 2
PLOD1 (PMID 15666309) -> Ehlers-Danlos syndrome type 6
COL1A2 (PMID 15077201) -> Ehlers-Danlos syndrome, cardiac valvular form
B3GALT6 (OMIM 615349); B4GALT7 (OMIM 130070) -> Ehlers-Danlos syndrome, progeroid form
PTH1R (OMIM 600002) -> Eiken Skeletal Dysplasia
EPB41 (OMIM 611804) -> Elliptocytosis 1
SPTA1 (OMIM 130600) -> Elliptocytosis 2
SLC4A1 (OMIM 166900) -> Elliptocytosis 4
SLC4A1 (PMID 1737855); SPTB (PMID 1975598) -> Elliptocytosis, Hereditary
EVC (OMIM 225500); EVC2 (OMIM 225500) -> Ellis-Van Creveld Syndrome
MGME1 (PMID 23313956) -> Emaciation
PLAT (PMID 16148626) -> Embolism
PLAT (PMID 9684808) -> Embolism and Thrombosis
PLAT (PMID 7939511); PLAU (PMID 16773802) -> Embolism, Cholesterol
VSX1 (PMID 15051220) -> Empty Sella Syndrome
FCER2 (PMID 11500085) -> Encephalitis
ADRB2 (PMID 27400929); OPRM1 (PMID 27400929) -> Encephalitis, Viral
FLVCR2 (OMIM 225790) -> Encephaloclastic Proliferative Vasculopathy
